# Cellular hexose transport

Organism: Homo sapiens
Source: Harmonizome dataset Reactome Pathways 2024
Set type: pathway
Association: protein-pathway associations from curated pathways
Measurement: association by literature curation

Genes (21):
SLC2A6, SLC2A7, SLC2A14, SLC50A1, FGF21, SLC5A10, SLC60A2, SLC2A4, SLC45A3, SLC2A10, SLC2A12, SLC2A11, SLC2A9, SLC2A8, SLC2A3, SLC5A9, SLC2A1, SLC5A2, SLC5A1, SLC5A4, SLC2A2

Link: https://reactome.org/PathwayBrowser/#/R-HSA-189200
